Organism: Rattus norvegicus
Source: miEAA, GO Annotations indirect mature

microRNAs (2):
rno-miR-27a-3p, rno-miR-23a-3p

microRNA set: skeletal muscle atrophy (GO:0014732)
